# tRNA N1-guanine methylation

Organism: Arabidopsis thaliana
Source: Gene Ontology annotations
Aspect: biological process
Evidence codes: IBA biological aspect of ancestor; IDA direct assay

The process whereby a guanine in tRNA is methylated at position N1 of the guanine.

Genes annotated directly (3):
- AT4G27340 (Met-10+ like family protein): involved in, IBA
- TRM10: involved in, IBA
- AT3G56120 (S-adenosyl-L-methionine-dependent methyltransferases superfamily protein): acts upstream of or within, IDA PMID:31756231 | involved in, IBA

Identifier: GO:0002939
Parent terms: is a tRNA methylation
